Phenotype: Inappropriate crying
Species: Homo sapiens
Database: Human Phenotype Ontology gene annotations
Description: Uncontrolled episodes of crying occur without any apparent motivating stimuli.
Identifier: HP:0030215
Synonyms: Cry frequently for no reason; Cry frequently without apparent cause; Cry frequently without cause; Cry frequently without reason; Frequently cries for no reason; Frequently cries without apparent cause
Parent terms: is a Abnormal demeanor

Genes with this phenotype in their diseases (19):
- FOCAD (focadhesin): liver disease, severe congenital (OMIM:619991, 1/14)
- NTNG1 (netrin G1): Atypical Rett syndrome (ORPHA:3095, occasional)
- TBC1D2B (TBC1 domain family member 2B): neurodevelopmental disorder with seizures and gingival overgrowth (OMIM:619323, 1/4)
- SMC1A (structural maintenance of chromosomes 1A): Atypical Rett syndrome (ORPHA:3095, occasional)
- SLC19A3 (solute carrier family 19 member 3): Infantile spasms-psychomotor retardation-progressive brain atrophy-basal ganglia disease syndrome (ORPHA:263410, frequent)
- PIGS (phosphatidylinositol glycan anchor biosynthesis class S): glycosylphosphatidylinositol biosynthesis defect 18 (OMIM:618143, 1/6)
- FOXG1 (forkhead box G1): FOXG1 disorder (OMIM:613454, 6/10)
- SLC18A2 (solute carrier family 18 member A2): Brain dopamine-serotonin vesicular transport disease (ORPHA:352649, very frequent)
- GALC (galactosylceramidase): Infantile Krabbe disease (ORPHA:206436, very frequent)
- ISCA1 (iron-sulfur cluster assembly 1): Multiple mitochondrial dysfunctions syndrome type 5 (ORPHA:569274, occasional)
- MECP2 (methyl-CpG binding protein 2): Atypical Rett syndrome (ORPHA:3095, occasional)
- KIF15 (kinesin family member 15): 21q22.11q22.12 microdeletion syndrome (ORPHA:261323, occasional)
- GABBR2 (gamma-aminobutyric acid type B receptor subunit 2): Atypical Rett syndrome (ORPHA:3095, occasional); neurodevelopmental disorder with poor language and loss of hand skills (OMIM:617903, 1/1)
- PHGDH (phosphoglycerate dehydrogenase): 3-phosphoglycerate dehydrogenase deficiency, infantile/juvenile form (ORPHA:79351, occasional)
- IQSEC2 (IQ motif and Sec7 domain ArfGEF 2): Severe intellectual disability-progressive postnatal microcephaly-midline stereotypic hand movements syndrome (ORPHA:397933, occasional)
- CDKL5 (cyclin dependent kinase like 5): Atypical Rett syndrome (ORPHA:3095, occasional)
- ALG9 (ALG9 alpha-1,2-mannosyltransferase): ALG9-CDG (ORPHA:79328, occasional)
- PSAP (prosaposin): Infantile Krabbe disease (ORPHA:206436, very frequent)
- PSAT1 (phosphoserine aminotransferase 1): Phosphoserine aminotransferase deficiency, infantile/juvenile form (ORPHA:284417, very frequent)
